Term: metencephalon
Species: Homo sapiens
Database: TISSUES (Jensen lab), knowledge channel; confidence from 1 to 5
Description: The anterior segment of the developing vertebrate hindbrain or the corresponding part of the adult brain composed of the cerebellum and pons.
Identifier: BTO:0000673
Parent terms: part of hindbrain
Child terms with annotated genes: cerebellum (846); pons (1)
Aspect: BrendaTissueOBO

Genes annotated directly: confidence 4, UniProtKB-RC (847):
ZBTB33, SNX3, TCEAL2, JAML, ZNF417, TARS1, TMEM182, MTCL1, RHBDL3, PCBP3, ARF3, KRT72, CCT3, GPR179, ABHD6, TSEN54, FGFR4, CRB2, AP3B2, NEUROD1, CHMP2B, NUDC, ATP5F1E, INPP5J, OR12D2,
CHCHD2, AFF2, AVPI1, COX17, GPR83, WSB1, DRC11, MTOR, HS6ST1, RHBG, H4C8, CKB, ARF1, DIPK2A, RPL23, ZNF521, CHN2, CALB2, C15orf61, CFAP47, H4C6, CLEC16A, CCDC92, RBM25, POLR2G,
UQCC1, ZNF593, TMEM120B, GNRHR, IL15, KCNJ6, ZNF454, TXNDC9, ZC4H2, CPLX2, ATP6V1D, DKK1, PHACTR1, CYBC1, ATAD2, ADCYAP1R1, PLEKHG4, GPR37L1, AUP1, SLC46A3, ANKS6, MAP3K4, COQ5, MAN2C1, GRIN1,
FRMD3, WIPF2, RPS29, HMGB1, RPL37, KCNK10, TMEM222, SSBP2, NQO2, CKMT1A, NAF1, H0YGG7_HUMAN, NDUFV1, H4C15, PHLDA3, UBE2Q1, TRHR, GLI3, POMC, SMPX, HAPLN2, ZCCHC12, PSRC1, NIPBL, SLC25A21,
IGSF1, CCT8, KRT83, ITM2C, BCL2L2, OSBPL7, COPG1, ZP2, ABHD12, C2CD5, SLC6A15, SNRPE, KY, FLRT2, HILPDA, SPTBN5, PHF3, RACK1, SPOCK1, IFNA1, KRTAP5-2, ALDOC, NTNG1, ZFYVE28, SLC25A28,
RPL37A, RPL10A, CCSER2, ZNF684, DOLPP1, RPL36A, GCAT, RPS24, EIF1AX, MRPL33, ZNF273, SH3BP2, DYNC1LI1, H4C1, SFI1, DEPDC5, PMF1, TP53BP1, S100PBP, FADS6, SYNGR1, GRB10, TASOR, NCR3LG1, AFAP1L2,
RBFOX3, ST8SIA5, SCD, GJB3, RPS6KL1, ASPHD2, KHDC1, PNMA2, IRAK1BP1, ZNF565, LDAF1, BTN2A2, ZNF365, MET, FBXO2, RPL39, KIF15, OTUD6B, LPIN1, MRPL13, CDH17, MCEMP1, TTYH3, TXN, IMMP1L,
CORO7, AMER2, HLA-DRB1, CATSPER3, CHGA, PSMC5, UQCC2, RIPOR1, SNCAIP, PGK1, NUDT18, PPP6C, VPS25, DDX10, BRPF1, RNF180, TTLL7, USP31, OTOR, NAP1L1, RNF168, TMEM179, FGA, CYP26B1, DLG4,
CCDC136, PDCL, SLC25A23, EIF1B, H4C5, PPFIA4, SCG5, TPI1, APP, CLP1, SYT2, GNG13, SNRNP200, NTF3, TRAK2, KCNJ3, PITHD1, CORO7-PAM16, RNF25, TTC8, EXD3, PTH1R, FBXO15, KCND1, TUBA1A,
AK9, UNC13C, ACES_HUMAN, SON, TMEM44, TRAPPC9, ZFR, MED22, COX6B1, ADRA1A, BBOF1, RAB11FIP3, GAS7, SLC25A43, PCDHAC2, TENT4A, NPC1, LAMC2, CEBPD, NACA2, LDLRAD3, QDPR, TLR4, H4C11, NDUFV3,
EEF1D, DPF1, BICD1, CTNNA1, PYDC1, PPP1CB, ZFYVE21, ITM2B, RPLP1, NEURL2, RALY, ODF2L, PI16, FAIM2, BBOX1, VAMP2, H4C3, RPL30, OR10J1, KCNJ10, HYAL4, TCEAL7, VN1R1, SLC50A1, SLC1A3,
GATC, MDH1, RAB11B, SLC35G2, BEND6, NAPG, GABARAPL2, QPCT, GHSR, CCDC62, CANX, LPL, POLR1D, ANKRD34A, KCNMA1, GABRA2, SLC4A10, POU1F1, SLC38A11, VARS2, PPP1R17, RPL29, RPS20, TRIM52, SNX2,
RPL7A, CCNG2, THRB, IFI6, ATAD1, SEZ6L2, ARK2C, SLC35E2A, CCAR1, SLC35F1, PHC2, CYB5D1, MDGA1, POLR2L, RPL31, ZFP2, NFKBIA, GSTA4, CNBP, GZF1, ACOT7, TRADD, NUDT4, SEC11C, TCEAL4,
FNBP1L, ZNF497, SLC6A12, CMPK1, TEF, HNRNPH1, WFDC9, PLK5, NRG1, ATP6V0E2, POMT2, ADGRF3, COPS2, HYOU1, ZNF765, GRPEL2, SETD2, SCARB2, IL16, SYNE1, TUBA4A, RUNDC3A, CARNS1, PPP2R3C, RPL26L1,
SUN1, PPP4R1, PPP1R7, EIF4E3, ETFB, CDKL1, SNRPN, ALPL, H1-3, CLCA4, ZNF846, SLC4A1, NSUN7, SEZ6, RGN, CSE1L, TLE5, C2CD4D, TOM1, SPIN1, FIBP, PPM1K, PDCD6, PTGES3, NREP,
SLC18B1, COX18, GTF3C6, AMPH, NOVA1, FDFT1, SF1, TVP23B, RSBN1L, MRO, NPM2, MAD2L2, CAP1, DMTF1, MSH6, B4DF76_HUMAN, IFNA13, NTAQ1, DLG2, VDAC1, RPL32, CLEC18B, GEMIN5, RPL24, CTSC,
WSCD2, FGGY, SNUPN, PCSK6, NRBF2, EIF2A, H4C12, RAN, ATP2A2, GLRA2, DPY19L3, SYT14, RPL19, LCMT1, TTBK2, PCSK9, SCG3, CNNM4, CEP295, GSTK1, OXCT1, RUVBL1, NUTF2, IFITM10, CLDN9,
ZNF638, B4GALNT4, SYT4, ATP8B2, LRIT3, PAX6, SPEG, SPP1, PTPN23, TSPAN13, PNMA1, DAPK1, MGAT3, MUS81, KAT7, TARS3, SIRT7, CCDC120, ZNF471, SYNJ1, FGF1, GRIN2B, SARAF, SYT15, RTN4,
CLN3, RBM48, GNB5, EFCAB3, FGF5, INSIG2, ATF3, SMDT1, NDUFS3, VCP, G6PC2, GRM4, FYB1, ATP6V1A, PIWIL4, EXOSC3, PTN, VMA22, APOE, SAMM50, NMU, MORC2, FADS1, GH1, CNTN6,
AKAP8, CLIP3, UST, CACNG8, H4C14, NOS1, HMG20B, BARHL1, PRODH, POPDC3, CACNG2, NSF, NCOR2, KRTAP22-1, RMP64, PSMD4, FAM171B, MTUS2, NDUFB9, MAP2K5, SCFD1, UQCRQ, BLVRB, PLAGL1, RPL28,
POLD2, DOC2A, TMEM9, PLXDC1, PPT1, ZNF567, GIPC1, HMGCLL1, ACADVL, ZNF195, ZIC1, LETM1, ADAM22, ATXN1, NDUFA13, PIGP, RASSF2, SNX18, HDGF, CAMK4, SSBP3, B4GALT5, RPS6KA6, LMTK1, E9PPC7_HUMAN,
GAMT, DGKZ, ADAMTS18, PHYHIPL, NFKBIZ, EIF3K, IFT122, ANKH, ST8SIA3, CACNG3, NINL, PENK, PGRMC1, HNRNPA1L2, KCTD14, SUMO2, DDIT4L, CHRNB3, R3HCC1L, H4C13, BCL2L2-PABPN1, RNF113A, MAPK13, ARF4, PRB4,
STRAP, CYTH1, ZIC4, C1QTNF3, ASIC4, GGPS1, RPS6, PDCD5, SCG2, TRIM67, PLEKHB2, ABHD17A, RAD21, NACA, RDH12, TMOD2, ZNF574, GCNT2, H4C16, IFT46, DYNLL1, MOAP1, RCN1, CFAP20, LRP6,
COA4, DPM1, APBB1, SLC35B1, TALDO1, DAO, RAB9B, CHD1, STXBP5, CRB1, RLF, PDZD11, ESYT3, PAPLN, H4C9, BROX, SSX2IP, FTH1, RNPC3, PTDSS1, CCT7, MYH2, RPL27, H4C4, GRID2,
RAP1GAP2, RTRAF, TPPP3, MSTO1, AMER3, HVCN1, CABP1, RAB27A, ERBIN, GRID2IP, CKMT1B, ARHGAP22, FN1, FGFR2, TIMP4, CA10, DIS3L2, ILK, SNRPB2, P2RX2, HAGHL, PHKG2, PCDHA12, FKBP7, OGN,
ATP1B3, ATP6V1E1, TMEM132B, RPS26, BEX3, ADAM11, HAUS3, CDH18, MAOA, CPLANE1, GHRHR, DROSHA, CSDE1, CYCS, GNG3, GET3, SLC35E2B, PRKCQ, MMAA, ACOT4, ABR, CFAP221, NDUFB8, ZBTB39, FAM174A,
GPR50, TOE1, KCNJ5, GALNT13, MALSU1, NCOA6, VBP1, STK35, HNMT, RFLNA, HNRNPC, CDR2, CACNA1A, MYRFL, NUP54, SPRY3, TEP1, NAGK, YWHAH-AS1, NAT10, PSMC1, MGST3, RHOC, H2AZ1, DBNL,
NDUFB1, SLC16A3, GADL1, KTN1, C1QC, ZSCAN4, DUSP11, DTX3, TMEM14A, EPM2A, RPLP2, KCNK9, PAX5, CBLN1, CNIH4, CHCHD10, PRDX2, RFX3, KNDC1, NUPR1, SLC26A10P, KLHL8, GARNL3, HPCAL4, SSH3,
TRAPPC2L, COPS4, RASD1, ZNF860, SURF4, MRPS21, C1orf174, EDNRA, KLHL2, SYPL2, CRYL1, CGA, NDRG2, PNPLA6, LHX1, NRBP2, POLR3H, ULBP1, CACNA2D1, ATP1A1, ARSB, MSRA, MAP4, MPP1, CNTN5,
NFU1, ZNF688, MYO15A, PEBP1, RPS3, RPS15A, PTCHD1, MEAF6, KRT222, SNAP91, DPH5, FLVCR2, GAL, ERO1B, CALB1, ERCC1, PEX14, CNTN1, LMBR1L, TRAF2, PSMA6, GRIN2A, RYR2, SSR3, FOLR2,
HSP90AA1, GPATCH11, NCOA3, ZNF12, OTX2, ATL2, HIF3A, CPLX4, CPLX1, PVALB, EVPL, NSMAF, LCN1, ASB16, NDRG4, ODAD2, UROS, CALCRL, ZNF354B, MED13L, BABAM1, NGFR, TMCC2, DNAJC5, CHGB,
RPS3A, VIPR1, YPEL4, IGF2, ING4, SAMD9, ASAH1, RGS9BP, SLC12A4, RAB8A, QPCTL, BMP10, ANKRD28, NAP1L5, ATP5MG, H4C2, DAD1, GABBR2, RPS23, RAB10, TXNL4A, CCNY, ITGB4, C14orf132, GABRA1,
ARL5A, GJA1, GABRA6, UTS2B, ADGRB3, GNG5, ABL1, SLC47A1, LHB, VTN, TMSB4X, ZNF28, METTL6, RPS7, AAK1, C9orf72, APOD, PTPN12, SPEN, MOV10L1, CRHR1, ABI1, RAB8B, CFLAR, MCF2L2,
UBE4B, PRKAR2A, E9PME4_HUMAN, ZNF708, GRIA1, CLCN4, AMT, SCGN, SMYD4, PIGK, POLG2, ZNF512, CA8, MTCL2, TMEM229B, SGMS1, CAPRIN2, LACTB, TTC9B, ZNF577, RAB3A, SCRN1
